# PMC7934233-13059 2021 2293 MOESM8 ESM.xlsx-Fibroblast ATF1-gene ATF1

Organism: Homo sapiens
Source: Enrichr library Rummagene transcription factors
Set type: gene sets mined from supplementary tables of open-access papers
Resource: https://rummagene.com/

Genes (574):
AAAS, AADAT, ABCC5, ABHD12, ABRACL, ACADVL, ACAP2, ACP6, ACSF3, ADA, ADCY9, ADO, ADPGK, AFAP1, AGA, AGRN, AHI1, AKAP10, ALKBH1, AMBRA1, ANAPC13, ANKH, ANKRD28, ANKRD52, ANKRD9,
APOL1, APOL2, APOL3, APOL4, ARHGAP1, ARHGAP19, ARHGEF17, ARL16, ARL3, ARPC3, ARSK, ATN1, ATP5MC3, ATP9B, ATRAID, B4GALT7, BCAS2, BICRAL, BLTP1, BNIP3, BRK1, BTD, C1GALT1, CAB39, CAB39L,
CARS1, CASC3, CAVIN3, CBX4, CCDC122, CCT4, CCT8, CCZ1, CCZ1B, CD151, CD9, CDC42, CDR2, CEACAM1, CEACAM21, CEACAM5, CEACAM6, CEACAM7, CEP170B, CEP57, CEP78, CFLAR, CHERP, CIT, CLIC3,
CLPP, CNN3, COA6, COL8A1, COL8A2, COX4I1, COX7A2L, CPNE1, CREB5, CRYZ, CSNK2B, CSTB, CTDNEP1, CTSB, CTSD, CYB5A, CYBA, DAPK2, DAXX, DCP1A, DCTN2, DCTN3, DCUN1D3, DDOST, DDX51,
DERL2, DMAC1, DMTF1, DMWD, DNAJC15, DNAL1, DOCK5, DRAM2, DTX3, DYNLL2, E2F4, EDF1, EFEMP1, EFNB2, EFS, EID1, EIF4B, EIF5A, EIF5AL1, ELP5, ENPP2, EPS15L1, ERC1, ERGIC3, ETHE1,
ETV1, EXOC4, EXT1, FAAP20, FAAP24, FAHD1, FAM43A, FAM50B, FAM53B, FAP, FBXO11, FCGRT, FEM1C, FGD4, FKBP15, FKBP8, FMN2, FRMD6, FSD1, FTO, FXN, FYN, GAA, GABPB1, GADD45A,
GAN, GANAB, GBP1, GBP2, GBP3, GEMIN6, GIPC1, GJC1, GLE1, GLTP, GMEB2, GPX7, GPX8, GRAMD2B, GREM1, GSDMD, GSDME, GSTM3, GSTO1, GSTT1, GTF2H5, HACL2, HADHA, HARBI1, HELZ,
HES6, HIF1AN, HLTF, HM13, HMOX2, HNRNPH1, HOOK2, HPS4, HSBP1L1, HSP90AA1, HSP90AA4P, HSPBP1, IAH1, ICE1, IDH3A, IER3, IFI27, IFI27L1, IFI27L2, IFT140, IL20RB, IPO9, IRF9, IRS2, IRX3,
IST1, ITGB3BP, ITPA, KCTD2, KDELR1, KDELR2, KIAA0586, KIF16B, KIF2A, KLF6, KLHDC9, KLHL36, KMT2B, KMT5C, KRT19, KYAT3, LARP6, LCA5, LCMT1, LDAH, LEPROT, LETM1, LHFPL2, LMBRD2, LPIN1,
LRPPRC, LRRC15, LRRC34, LRRC75B, LRRFIP1, LRWD1, LTBP1, LTBP2, LXN, LY6E, LY6K, LYNX1, LYNX1-SLURP2, LYRM4, MACF1, MARK3, MATR3, MBTPS1, MCEE, MCRIP2, MED20, MED21, MED8, MELTF, MEOX2,
METTL26, METTL27, MGARP, MGAT4B, MICA, MICB, MIDN, MIMS2, MIPEP, MKX, MLF2, MMP1, MOB3A, MRC2, MRPL18, MRPL44, MRPL54, MRPS34, MRS2, MT1X, MT2A, MTA3, MTG2, MTX3, NAA11,
NANS, NAPRT, NAXE, NCOR1, NDC80, NDUFA10, NDUFA12, NDUFA9, NDUFB1, NDUFS5, NDUFS6, NDUFV2, NDUFV3, NECAP1, NET1, NFX1, NGLY1, NINJ2, NMRK1, NPDC1, NPRL3, NQO2, NR1D2, NR2F6, NSA2,
NT5C3B, NTF3, NUCKS1, NUDT2, NUDT3, NUDT4, NUDT9, NUP85, OLA1, OPTN, OSCP1, OXA1L, OXTR, PABPN1, PALLD, PARK7, PAX8, PDCD2L, PDCD5, PDGFRB, PDK2, PEX19, PEX6, PFDN5, PGAM1,
PGAM4, PGAP6, PGD, PGM1, PGM2L1, PHAX, PHC2, PHF12, PHF20L1, PHF21A, PHGDH, PHLPP1, PHPT1, PIGM, PIGP, PIH1D1, PIK3R4, PIKFYVE, PITPNM1, PLAAT3, PLEKHM1, PLPP2, PM20D2, PMEPA1, PODXL,
POLD3, POLR1D, POLR1H, POLR2E, POLR2J, POLR2J2, POLR2J3, POLR2L, POLR3A, POSTN, PPA1, PPARG, PPAT, PPCDC, PPDPF, PPIA, PPIL3, PPM1B, PPM1G, PPM1N, PPP4R1, PPP4R3A, PPT1, PRKD2, PRR13,
PSD3, PSG1, PSG3, PSG4, PSG6, PSG7, PSG8, PSG9, PTGR1, PYROXD2, QPCT, QTRT2, RAB40C, RAC1, RANBP3, RANGAP1, RAP1GDS1, RBL2, RCC1L, RECK, REEP5, REPIN1, REV3L, REXO4, RGCC,
RHOD, RIMKLB, RIMOC1, RLF, RNASEH2A, RNASEL, RNASET2, RNF130, RNH1, RORA, RPP25, RRAGC, RREB1, RRP12, RRP7A, RRP7BP, RRP8, RSU1, RWDD4, SBDS, SBF1, SCAMP4, SEC22A, SELENOH, SEPTIN1,
SEPTIN9, SERINC2, SERPINF1, SFT2D1, SFT2D2, SGCA, SH3BP4, SH3BP5, SIGIRR, SIRAL2, SKI, SLC11A2, SLC17A5, SLC25A1, SLC25A3, SLC35B4, SLC38A12, SLC66A3, SMAD9, SMC4, SMDT1, SMIM13, SNAP29, SNX2, SNX25,
SNX29, SNX29P2, SPAST, SPATA20, SPATC1L, SPCS2, SPRYD3, SPSB1, SPSB2, SRD5A3, SRP14, SRR, SRRM1, SRSF6, SSC5D, STARD9, STAT6, STK24, STMP1, STXBP1, STXBP6, SUCLG2, SUGCT, SUPT3H, SURF1,
SYMPK, TANGO2, TAPBPL, TBC1D2, TCEA3, TCN2, TEPSIN, TFPI2, TFRC, TGFBR3L, THAP4, THBS3, TIMM10, TIMM10B, TMCO1, TMEM126B, TMEM160, TMEM185B, TMEM204, TMEM255B, TMEM50A, TMEM60, TMEM67, TMUB2, TOMM7,
TOR3A, TOX4, TP53I11, TPGS1, TPRG1L, TRA2A, TRAPPC13, TRAPPC4, TREX1, TRIM33, TRIP12, TRPM7, TSPAN31, TSPAN9, TSPO, TTC32, TTF2, TUBB, TUBB2A, TUFM, TULP3, TUT4, TWSG1, TXNL4A, TXNRD1,
UBALD2, UBE2K, UBL3, UBTD2, UGCG, UNKL, UPF2, URM1, UROS, USP34, VASP, VPS16, VPS26B, VPS39, WDR18, WDR20, WDR24, XPA, XRRA1, YBEY, YJU2, YPEL2, YWHAE, ZBTB1, ZC3H8,
ZCCHC14, ZCCHC3, ZCWPW1, ZDHHC21, ZMYND8, ZNF12, ZNF354A, ZNF398, ZNF486, ZNF496, ZNF506, ZNF679, ZNF722, ZNF735, ZNF76, ZNF846, ZNG1A, ZNG1B, ZNG1C, ZNG1E, ZNG1F, ZSCAN30, ZSWIM7, ZXDC

Study: PMC7934233
